proline dipeptidase activity
Canis lupus familiaris, Gene Ontology annotations

Catalysis of the reaction: H2O + a dipeptide with proline at the C-terminal = L-proline + a standard alpha amino acid.

Identifier: GO:0102009
Parent terms: is a dipeptidase activity
Aspect: molecular function
Evidence codes: IEA electronic annotation

Genes annotated directly (1):
- PEPD (peptidase D): enables, IEA
